mRNA catabolic process (GO:0006402)
Caenorhabditis elegans, WormEnrichr library GO Biological Process AutoRIF

Set type: genes linked to the term through PubMed papers that mention both

Genes (75):
act-2, ain-1, alg-1, alg-3, ama-1, arl-8, arp-6, atgl-1, atl-1, atx-2, blmp-1, C25G6.3, ccr-4, cdc-42, cgh-1, chk-1, csb-1, csq-1, daf-16, daf-2, dmd-3, dre-1, eel-1, eif-3.C, ergo-1,
eri-12, F46C5.9, gck-1, gld-1, gld-2, gld-4, goa-1, ham-3, hif-1, idhg-1, iscu-1, kri-1, let-711, lev-11, lid-1, lig-4, lin-14, mab-10, mab-3, mafr-1, mel-28, mpk-1, mrck-1, msp-152, noah-2,
nrde-3, ntl-9, osm-12, osm-9, pat-10, paxt-1, pha-4, pmp-3, prde-1, rbd-1, rde-10, rme-2, rpm-1, sao-1, sart-3, ser-7, set-25, swsn-2.2, tba-1, teg-1, tph-1, usip-1, vig-1, wrn-1, xrn-2
